Organism: Drosophila melanogaster
Source: FlyBase gene groups

Members (5):
- Pc (Polycomb)
- ph-d (polyhomeotic distal)
- ph-p (polyhomeotic proximal)
- Psc (Posterior sex combs)
- Sce (Sex combs extra)

Gene group: Polycomb repressive complex 1, psc variant (PRC1)
Identifier: FBgg0000273
Parent terms: subgroup of Chromatin modifying complexes (CHR-MOD-C); subgroup of Polycomb group complexes (PCG-C)
